Organism: Mus musculus
Source: MSigDB 2026.2.Mm, Mammalian Phenotype Ontology

Members (40):
Mvb12a, Pdzk1ip1, Cct8l1, Plscr1, Bnipl, Prdm12, Ggnbp2, Ecrg4, Tagln2, Fastkd5, AB124611, Ttc29, Enkd1, Nrip3, Zng1, Sccpdh, Acad11, Zc3h7b, Mgrn1, Ccin, Nhs, Spata45, Map9, Thoc6, Nicn1,
Scn5a, Rbl1, Rcan3, Pipox, Ptp4a2, AI429214, Xirp1, Clcnkb, Ssu2, Myh4, Srrm1, Atp1b1, Elovl5, Cyp27a1, Acsl5

Set: MP_SHORTENED_QRS_COMPLEX_DURATION
decrease in the length of time of the largest-amplitude portion of the ECG, caused by currents generated when the ventricles depolarize prior to their contraction; prolongation of the QRS complex duration reflects slowed conduction in the heart
Exact source: MP:0010393
